# Rheumatic mitral stenosis

Organism: Homo sapiens
Source: DisGeNET, all sources
Class: Disease or Syndrome

Score below 0.1, mostly text-mined (12):
- ADRB2 (adrenoceptor beta 2)
- AGER (advanced glycosylation end-product specific receptor)
- CPB2 (carboxypeptidase B2)
- HLA-DPB1 (major histocompatibility complex, class II, DP beta 1)
- HLA-DQA1 (major histocompatibility complex, class II, DQ alpha 1)
- MMP3 (matrix metallopeptidase 3)
- SERPINE1 (serpin family E member 1)
- PRL (prolactin)
- SULT1E1 (sulfotransferase family 1E member 1)
- TIMP1 (TIMP metallopeptidase inhibitor 1)
- NR1H4 (nuclear receptor subfamily 1 group H member 4)
- BFAR (bifunctional apoptosis regulator)

UMLS: C0264766
